Organism: Mus musculus
Source: Alliance of Genome Resources disease annotations
Evidence codes: IEA electronic annotation; TAS traceable author statement

Associated genes (1):
- Yars1 (tyrosyl-tRNA synthetase 1): implicated, TAS (Yars1<tm1.1Rwb>) PMID:34516839 | implicated via orthology, IEA based on YARS1 (Hsa)

Disease: Charcot-Marie-Tooth disease dominant intermediate C
A Charcot-Marie-Tooth disease intermediate type that has material basis in heterozygous mutation in the YARS gene on chromosome 1p35.
Identifier: DOID:0110199
Synonyms: autosomal dominant intermediate Charcot-Marie-Tooth disease type C; Charcot-Marie-Tooth neuropathy, dominant intermediate C; CMTDIC; DI-CMTC
Parent terms: is a Charcot-Marie-Tooth disease intermediate type; is a autosomal dominant disease
